Set: Human papillomavirus type 49 E2 protein (gene: E2)
Species: Homo sapiens
Database: Enrichr library Virus-Host PPI P-HIPSTer 2020
Set type: human proteins that interact, or are predicted to interact, with a virus or viral protein
Resource: http://phipster.org/

Genes (63):
SRSF3, SRC, B2M, GRB2, STAT1, YWHAE, ENAH, BRDT, DAZAP1, SFPQ, GSK3B, RPL23, FN1, VCAM1, SRPK2, MSN, RBM4, DYNLL1, U2AF2, EEF1G, STAT3, UBD, ATM, TP53, HNRNPR,
ESR1, EZR, NUCLEOLIN, YWHAB, RBM10, TTN, TIAL1, SFN, TARS1, HNRNPA0, SUMO2, CSNK2A1, MATR3, PFAS, BAG3, CDK2, HNRNPA2B1, ITGA4, YWHAQ, HSP90AA1, TRIB3, NPM1, YWHAG, VARS1, CTNNB1,
YWHAZ, EEF1D, CD8A, FASLG, SYVN1, HNRNPA3, LRRK2, ELAVL1, ARHGEF4, APP, LILRB1, TRIM28, YWHAH
